Transcription factor: CENPS (centromere protein S)
Species: Homo sapiens
Database: ChEA3, GTEx co-expression library
Content: the 300 genes whose expression follows the factor's most closely across GTEx samples

Co-expressed genes (300):
SPA17, SPATA33, KIF9, PIH1D2, SAMD15, MORN2, CCDC87, DRC10, LRRC27, MARCHF11, TBL2, DPCD, HSF2BP, OSCP1, LRRIQ3, LINC02901, C1orf56, RUVBL2, C16orf95, PFN4, LIAT1, PPM1G, ZC2HC1C, EFCAB6, C9orf43,
KDM4D, MARCHF10, CFAP184, SPINK2, KRABD1, IQCH, RBMXL2, YBX2, SLC9B1, RPL39L, LEKR1, TSGA10, SPATA17, CCDC158, CHCT1, DNAAF8, DEUP1, DSCR8, LCA5L, RPL10L, SYCE3, ZPBP, MAEL, HDGFL1, GLB1L,
RIBC2, ZPBP2, CCDC157, LEF1-AS1, KIF24, NRAV, DYNLRB2, FAM186B, PHF7, CCDC42, AGBL5, TEX30, TSACC, SPATA4, ROPN1, ELP5, ODAD4, GTSF1, RNF32, NDUFAF3, PABPC3, PRPS1L1, COX8C, STKLD1, ODF2,
PCSK4, SLCO6A1, TMEM225B, CDKN3, MCHR2-AS1, CATSPERT, SPACA1, PPP3R2, RNF113B, AXDND1, C1orf94, TPD52L3, LRRC73, LDHC, C11orf65, SHCBP1L, ZMYND10, IZUMO4, SPESP1, PRR19, IQUB, SRRM2-AS1, HSF5, PPP1R2B, ADAM32,
BTG4, CCDC34, ACRBP, TTC21A, SPATA22, CALR3, CATSPERE, C16orf90, LINC01191, IL13, FKBP6, TTC29, ADAM2, NUP210L, DYDC1, SAYSD1, ACRV1, ZMYND12, CETN3, PDHA2, CFAP206, EID3, ERICH2, BOD1L2, ABHD1,
CCDC89, CETN1, PCYT2, ROPN1B, ADAM30, SMG7-AS1, FNDC11, EXD1, TULP2, CFAP53, ERICH6, TCP10L, BOLL, RSPH6A, TCAM1P, FAM225A, ACTRT3, HORMAD2, SWI5, GK2, FAM217A, GPR137, WDR87, SEPTIN12, ALKBH7,
PRKACG, SPATA16, LYZL2, KLHL10, LRTOMT, CATSPERZ, ADAD2, FAM170A, DUSP15, CATSPERD, LRRC36, TTLL13, SMKR1, CDIPTOSP, LRWD1, SOX30, DDI1, TMPRSS12, PAPOLB, REC114, MROH2B, CCER1, DNAJC5G, CCT6B, ADAD1,
LYZL4, MOV10L1, BRDT, CCDC110, CCDC136, ZC3H14, SPACA3, SPACA4, SPATA8, TCP11, ADAM18, ODAD2, CABYR, ZNF541, TMCO2, ACR, USP29, KRT18P55, RBAKDN, DDX4, LINC00301, LINC00567, AURKC, TKTL2, NUTM1,
ANKRD7, TUBG1, GRK4, DMRTB1, KLHDC9, ROPN1L, FAM221B, CT62, GARIN5A, LINC01815, FBXO24, LINC01206, MIR663AHG, ZNF473, TEX38, SPACA7, IHO1, COX7B2, KIF2C, CMTM2, ZC3H11D, FTMT, CFAP97D1, LYZL1, CCDC74B,
MYADML, TTC23L, TUBB4B, ADAM29, CFAP210, UBL4B, C16orf96, IFT88, FAM229B, NT5C1B, SYNGR4, SPATA19, TEKT3, GGN, DNAH14, LINC00837, STPG3, CCDC83, GARIN1B, IZUMO2, MEA1, FANK1, CCDC62, SPATA24, CATSPERG,
PPP1R36, MORC2-AS1, RNF148, CCDC116, UBE2L5, IFT122, ACTL7B, KCTD19, CCDC38, SUN5, SUN3, TMEM239, C1orf167, GKAP1, LINC01304, SPATA31F1, ZNRF4, TUBA3C, TBC1D21, DRC5, CSMD2-AS1, BRWD1-AS2, FAM225B, CCDC150, DPY19L2P2,
CCDC169, TMEM270, SPDYA, SPATA31G1, MISFA, GPX4, OR2H1, BPIFA3, OAZ3, PRSS54, ZFAND4, PROCA1, TSGA13, CCDC182, SSMEM1, TTLL5, TBATA, LINC00658, H1-7, CIMIP4, TMEM210, LINC01095, MSL3B, PGK2, CPA5
